Organism: Macaca mulatta
Source: Gene Ontology annotations
Aspect: biological process
Evidence codes: IEA electronic annotation

Genes annotated directly (2):
- ACD (ACD shelterin complex subunit and telomerase recruitment factor): involved in, IEA
- USP7 (ubiquitin specific peptidase 7): involved in, IEA

Further genes annotated to more specific terms (2):
TERF1 WRAP53

GO term: regulation of establishment of protein localization to telomere
Any process that modulates the frequency, rate or extent of the directed movement of a protein to a specific location in the telomeric region of a chromosome.
Identifier: GO:0070203
Synonyms: regulation of establishment of protein localisation to telomere
Parent terms: is a regulation of establishment of protein localization to chromosome
Regulates: regulates establishment of protein localization to telomere
Child terms with annotated genes: negative regulation of establishment of protein localization to telomere (1); positive regulation of establishment of protein localization to telomere (1)
